Organism: Homo sapiens
Source: Harmonizome dataset GO Biological Process Annotations 2023
Set type: biological process
Association: gene-biological process associations from curated gene annotations
Measurement: association by literature curation

Genes (17):
AKR1C1, AKR1C2, AKR1C3, AKR1C4, DGAT2, FFAR2, FFAR3, IRS1, KCNK4, LCP1, NR1H4, OR51E2, PDK3, PDK4, PID1, UCP1, ZC3H12A

Set: cellular response to fatty acid
Any process that results in a change in state or activity of a cell (in terms of movement, secretion, enzyme production, gene expression, etc.) as a result of a fatty acid stimulus. (Gene Ontology, GO_0071398)
Link: http://amigo.geneontology.org/amigo/term/GO_0071398
